Organism: Homo sapiens
Source: DisGeNET, all sources
Class: Pathologic Function

Score 0.3 or more (8):
- IGF1 (insulin like growth factor 1)
- MAT1A (methionine adenosyltransferase 1A)
- MBP (myelin basic protein)
- MOG (myelin oligodendrocyte glycoprotein)
- PMP22 (peripheral myelin protein 22)
- PRRX1 (paired related homeobox 1)
- TP53 (tumor protein p53)
- SIRT1 (sirtuin 1)

Score 0.1 to 0.3 (1):
- QKI (QKI, KH domain containing RNA binding)

Disease: Demyelination
UMLS: C0011304
